# tpa

Organism: Homo sapiens
Source: Harmonizome dataset GeneRIF Biological Term Annotations
Set type: biological term
Association: gene-biological term associations from literature-supported statements describing functions of genes
Measurement: association by literature curation

Genes (92):
ADAM12, ADAMTS4, ADAMTS5, ALAS1, ANXA2, ATF2, BDNF, CAT, CD68, CD81, CD9, CDH5, CDKN2A, CDKN2B, CEBPB, CKAP4, CPB2, CSF1, EDN1, ELANE, F2R, F3, FGA, FGF2, FN1,
FOS, GDF15, GH1, GRIN1, GRIN2B, H3-3A, HBEGF, HSPA5, IGHMBP2, IL1B, IL6, ILK, ITGB1, JUN, JUNB, LCN2, LRP1, MAPK1, MAPK14, MAPK3, MAPK8, MMP1, MMP13, MMP2, MMP3,
MMP9, NFKB1, NR4A1, OCLN, PACSIN3, PDGFC, PEA15, PLAT, PLAU, PLAUR, PLG, PPARG, PRKAA1, PRKCA, PRKCD, PRNP, PROC, PTGFRN, PTGS2, RELA, RELN, RPS6KA5, SELP, SERPINA1, SERPINB2,
SERPINE1, SERPINI1, SHH, SOD2, SOD3, SP1, SP3, STX2, STXBP5, TBX2, TFPI, TFRC, THBD, TJP1, TNF, VCAM1, VDAC1
